# Conoid

Organism: Homo sapiens
Source: Harmonizome dataset COMPARTMENTS Text-mining Protein Localization Evidence Scores 2025
Set type: cellular component
Association: protein-cellular component associations from automated text-mining of biomedical literature
Measurement: association by text-mining

A spiral cytoskeletal structure located at the apical end of the apical complex in some apicomplexan parasites. Fibers form a left-handed spiral, and are comprised of tubulin protofilaments organized in a ribbon-like structure that differs from the conventional tubular structure characteristic of microtubules. (Gene Ontology, GO_0020010)

Genes (364):
MORN1, MAPK15, CETN2, CD99, ADCY9, DHFR, UPRT, SASS6, MAGEH1, SHLD1, MST1R, CETN1, FMN1, GTPBP1, TPPP, GP2, MYH14, GP5, MYOF, CALM3, PLP1, TUBA4A, HSPB6, MYOC, PALM3,
GP9, CEP250, TAMALIN, XRCC5, ICMT, CHCHD5, ZDHHC14, OPN1LW, GP6, MORN3, CALML3, DCX, LMF1, DHFR2, CALML4, CALML6, CALML5, PLEK2, MORN2, ZDHHC7, PLEK, FBF1, EXOSC8, MYL1, SORT1,
TMEM102, TAAR6, RAB5A, RAB11A, MYC, ELAC2, MXRA8, PLK4, ZNF395, SSNA1, NHLRC2, ADCY4, NAP1L2, CD36, SUB1, TUBB, TUB, CD9, GORASP2, CRYL1, ATAD1, L1CAM, CCNF, CFAP52, TUBE1,
STIL, POTEC, STAT6, PLPP6, PIGV, NEK1, PTGDR, ERV3-1, ERVFRD-1, FHIP1B, MYL12B, PAX9, CPAP, TBL1X, NME9, WNT10A, HEPH, ERVW-1, NDST2, EOGT, CROCC, HELQ, DEFB132, ADCY7, POLR2B,
MAPK1, CLASP1, PFN4, PFN3, ASCL4, PRDX2, GPR132, SCFD1, CCNL2, CST2, ADCY10, RAB5C, PXDNL, PXDN, PLCB1, PDS5B, B9D1, RAB5B, PFN1, DYRK4, NEK4, SPAG6, NUF2, SP3, PHF12,
OTOF, ALDH7A1, AKAP7, MICOS13, LOC102724197, DNAH8, ITGB1BP1, PRKG1, IKBKG, NUCB1, CAMK2G, IFNG, PIGB, CTSC, UBP1, KDELR1, CMPK1, JPH4, CRX, TUBA3D, MAPRE2, MYL2, NEK2, EMG1, BAG1,
RING1, BATF, OPN1MW3, RAB6A, PTPRK, RAP2A, CAMK4, CALM1, PLEKHG5, CDC50A, MOSPD2, PRDX1, HAGHL, PIGK, CCDC61, UBE2K, NUP205, AGBL5, B3GLCT, MYL12A, GYPE, MAPRE1, MSX1, JPH3, SRI,
TXK, SETSIP, RCC1, COL18A1, EEF2, PAICS, RTL8C, HSPA4, VPS18, PPP3CA, VPS45, DPY19L3, CD44, PROC, CNOT1, SAXO2, XIAP, STAT1, HSPD1, EPS15, PLK1, RTL5, ITPR3, AGBL3, PPP3R1,
CC2D1A, JPH1, TOMM40, CNTLN, FMN2, MYL9, VPS11, CHD7, VPS72, CTXN1, CTRB2, SERPINF2, POC5, LOC102724560, ITPR1, CTRB1, TIMCC, ABCD2, PIGT, HAVCR2, STX16, CDKN3, GABARAPL2, GGT1, SLC38A3,
SAXO1, GABARAPL1, NDC80, CEP135, PPP4R4, MTFP1, MORC1, DPY19L1, RYBP, PPEF1, LY6D, DLX1, DIS3, DNM1L, PRG2, CDIPT, LRCH3, ENO2, GPHRA, PPP6C, SFI1, LAMA2, LRRCC1, PADI2, POLG2,
DYRK3, CEP120, TRAPPC2L, COQ2, PITX2, CEP290, CRLF3, TXNL1, GJB2, E2F4, SLC9A1, PPA1, PDE7A, GRPEL1, TRAPPC10, MAP1S, HSP90AA1, S100A10, FKBP1A, SCAI, CDK20, STAT3, CTSL, FER1L5, BEGAIN,
ANK1, RTL3, MAP1B, CD8A, VPS8, CD4, MYO5A, SHOC2, TNF, ALG11, AGBL2, PGM3, TUBB2A, EGF, ABO, RAB1A, PMCH, RARS2, MAP4, HSP90AB1, RPS6KA2, DYRK1A, KRT76, CENPV, SLC9A3,
JPH2, DLX2, WIPI1, SLCO6A1, SLC35B1, MAF1, DPM1, CCL13, PRKACG, PRKCA, TMEM17, SPICE1, VWA5A, TUBB4B, PRKACB, DNAAF2, GMIP, PRDX4, UQCRC1, DYNLL1, CEP76, MAPK14, SNRPA, NEXN, ROM1,
MAPK8IP1, CRMP1, CDC50B, ADCY8, POC1B-GALNT4, GALE, PDP2, DYRK2, LRRC45, ANKRD28, PGGT1B, CASKIN1, CDKL1, PMEPA1, SKP1, ATG14, CENPA, GBA1, BCAR1, TMEM67, DTX2, SYPL1, STX6, ABT1, ALPG,
STAG2, HUWE1, GOPC, EXOSC10, AASDHPPT, POLA1, RPS6KA3, OGT, ATG3, IRGM, GALNT5, DTX3, VPS16, MCU

Link: http://amigo.geneontology.org/amigo/term/GO:0020010
